MAP3K3 (Homo sapiens): relations recorded in curated interaction databases

MAP3K3 interacts with ACTG1 (IntAct) [PMID 14743216]; ACTN4 (IntAct) [PMID 14743216]; AIFM1 (IntAct) [PMID 14743216]; AKAP8L (IntAct) [PMID 14743216]; ALK (IntAct) [PMID 14743216]; ATF1 (BioGRID) [PMID 25192599]; ATP5F1A (IntAct) [PMID 14743216]; BAG2 (IntAct) [PMID 14743216]; BAG5 (IntAct) [PMID 14743216]; BCAR1 (BioGRID) [PMID 33001583]; BIRC2 (BioGRID) [PMID 24975362]; BRCA1 (BIND/BioGRID/HPRD) [PMID 15205325]; C1QBP (IntAct) [PMID 14743216]; CAD (IntAct) [PMID 14743216]; CALM2 (IntAct) [PMID 14743216]; CAPZA1 (IntAct) [PMID 14743216]; CAPZB (IntAct) [PMID 14743216]; CBY1 (IntAct/BioGRID) [PMID 27173435]; CCAR2 (IntAct) [PMID 14743216]; CCM2 (IntAct/DIP/BioGRID) [PMID 25982527, 27027284, 33571521]; CCT2 (IntAct) [PMID 14743216]; CCT3 (IntAct/BioGRID) [PMID 14743216, 32707033]; CCT4 (IntAct/BioGRID) [PMID 14743216, 32707033]; CCT5 (IntAct) [PMID 14743216]; CCT6A (IntAct) [PMID 14743216].
MAP3K3 interacts with CCT7 (IntAct/BioGRID) [PMID 14743216, 32707033]; CCT8 (IntAct/BioGRID) [PMID 14743216, 32707033]; CDC37 (IntAct/DIP/BioGRID/HPRD) [PMID 14743216]; CFL2 (IntAct) [PMID 14743216]; CHUK (IntAct/BioGRID) [PMID 14636585, 14743216, 25241761]; CLTC (IntAct) [PMID 14743216]; CNOT9 (IntAct) [PMID 14743216]; COPS5 (IntAct/BioGRID) [PMID 20936779]; CORO1C (IntAct) [PMID 14743216]; CPVL (IntAct) [PMID 14743216]; CUL7 (BioGRID) [PMID 31343991]; DBN1 (IntAct) [PMID 14743216]; DDB1 (IntAct) [PMID 14743216]; DLG1 (IntAct) [PMID 14743216]; DNAJA1 (IntAct) [PMID 14743216]; DNAJA3 (IntAct) [PMID 14743216]; DNAJB1 (IntAct) [PMID 14743216]; DNAJB4 (IntAct) [PMID 14743216]; DNAJC7 (IntAct) [PMID 14743216]; EEF1A2 (IntAct) [PMID 14743216]; EGFR (IntAct/BioGRID) [PMID 24658140, 25402006, 31980649]; EPPK1 (IntAct) [PMID 14743216]; FASN (IntAct) [PMID 14743216]; FLNA (IntAct/BioGRID) [PMID 14743216, 25241761]; FUS (BioGRID) [PMID 25192599].
MAP3K3 interacts with GAB1 (BioGRID/HPRD) [PMID 12065326]; GAPDH (IntAct) [PMID 14743216]; GLI1 (BioGRID) [PMID 29662197]; GLRX3 (IntAct/BioGRID) [PMID 25416956, 29892012]; GNAI2 (IntAct) [PMID 14743216]; GNAI3 (IntAct) [PMID 14743216]; GNB1 (IntAct) [PMID 14743216]; GNB2 (IntAct) [PMID 14743216]; GTF2I (IntAct/BioGRID) [PMID 21988832]; H4C1 (IntAct) [PMID 14743216]; H4C11 (IntAct) [PMID 14743216]; H4C12 (IntAct) [PMID 14743216]; H4C13 (IntAct) [PMID 14743216]; H4C14 (IntAct) [PMID 14743216]; H4C15 (IntAct) [PMID 14743216]; H4C16 (IntAct) [PMID 14743216]; H4C2 (IntAct) [PMID 14743216]; H4C3 (IntAct) [PMID 14743216]; H4C4 (IntAct) [PMID 14743216]; H4C5 (IntAct) [PMID 14743216]; H4C6 (IntAct) [PMID 14743216]; H4C8 (IntAct) [PMID 14743216]; H4C9 (IntAct) [PMID 14743216]; HAX1 (IntAct) [PMID 14743216]; HMGCS1 (BioGRID) [PMID 19953087].
MAP3K3 interacts with HNF4A (BIND) [PMID 14988562]; HNRNPH1 (IntAct) [PMID 14743216]; HSP90AA1 (IntAct/DIP/BioGRID/HPRD) [PMID 14743216, 19560753]; HSP90AB1 (IntAct/HPRD) [PMID 14743216]; HSPA1L (IntAct) [PMID 14743216]; HSPA2 (IntAct/HPRD) [PMID 1474216, 14743216]; HSPA4 (IntAct/BioGRID) [PMID 14743216]; HSPA5 (IntAct) [PMID 14743216]; HSPA6 (IntAct) [PMID 14743216]; HSPA8 (IntAct) [PMID 14743216]; HSPA9 (IntAct) [PMID 14743216]; IARS1 (IntAct) [PMID 14743216]; IKBKB (IntAct/HPRD) [PMID 11429546, 14636585, 14743216]; IKBKG (IntAct) [PMID 14743216]; IP6K3 (IntAct/BioGRID) [PMID 26496610]; IQGAP1 (IntAct) [PMID 14743216]; IQGAP2 (IntAct) [PMID 14743216]; IRAK1 (BioGRID) [PMID 17197697]; KIFC3 (IntAct/BioGRID) [PMID 26496610]; LATS1 (BioGRID) [PMID 33571521]; LATS2 (BioGRID) [PMID 33571521]; LGALS7 (IntAct) [PMID 14743216]; LGALS7B (IntAct) [PMID 14743216]; LIMA1 (IntAct) [PMID 14743216]; LONP1 (IntAct) [PMID 14743216].
MAP3K3 interacts with LYN (IntAct) [PMID 14743216]; MAP2K3 (BioGRID) [PMID 9162092]; MAP2K4 (BioGRID) [PMID 9162092, 25043814]; MAP2K5 (IntAct/DIP/BioGRID/HPRD) [PMID 10593883, 11073940, 12813044, 14743216, 16861740, 19903815 and 5 more]; MAP2K7 (BioGRID) [PMID 24975362]; MAP3K2 (IntAct/BioGRID) [PMID 14636585, 14743216, 24975362, 26496610]; MAP3K5 (HPRD) [PMID 12912994]; MAP3K7 (BioGRID/HPRD) [PMID 16260783, 19843958]; MAPK1 (IntAct) [PMID 16407301]; MAPK3 (IntAct) [PMID 16407301]; MARK2 (IntAct/BioGRID/HPRD) [PMID 14743216]; MARS1 (IntAct) [PMID 14743216]; MATR3 (IntAct) [PMID 14743216]; MBP (BioGRID) [PMID 24975362]; MCC (IntAct) [PMID 14743216]; MPRIP (IntAct) [PMID 14743216]; MTOR (BioGRID) [PMID 26279575]; MYH10 (IntAct) [PMID 14743216]; MYH9 (IntAct) [PMID 14743216]; MYL12A (IntAct) [PMID 14743216]; MYL6 (IntAct) [PMID 14743216]; MYL9 (HPRD) [PMID 12391307]; MYLK2 (IntAct) [PMID 14743216]; MYO1A (IntAct) [PMID 14743216]; MYO1B (IntAct) [PMID 14743216].
MAP3K3 interacts with MYO1C (IntAct) [PMID 14743216]; MYO1D (IntAct) [PMID 14743216]; MYO6 (IntAct) [PMID 14743216]; NBR1 (BioGRID) [PMID 25043814]; NEDD4 (BioGRID) [PMID 19953087]; NEDD4L (BioGRID) [PMID 19953087]; NFKBIA (HPRD) [PMID 10085062, 14636585]; NUDC (IntAct) [PMID 14743216]; PDCD10 (BioGRID) [PMID 33571521]; PDRG1 (IntAct/DIP/BioGRID) [PMID 14743216]; PFDN1 (IntAct) [PMID 14743216]; PFDN2 (IntAct/DIP/BioGRID/HPRD) [PMID 14743216]; PFDN4 (IntAct) [PMID 14743216]; PFDN5 (IntAct) [PMID 14743216]; PFDN6 (IntAct) [PMID 14743216]; PFKL (IntAct) [PMID 14743216]; PHGDH (IntAct) [PMID 14743216]; PHKA2 (BioGRID) [PMID 14743216]; PIH1D1 (IntAct) [PMID 14743216]; PKM (IntAct) [PMID 24606918]; PLOD1 (IntAct) [PMID 14743216]; PPP1CA (IntAct) [PMID 14743216]; PPP1CC (IntAct) [PMID 14743216]; PPP1R12A (IntAct) [PMID 14743216]; PPP2CA (BioGRID) [PMID 20448038].
MAP3K3 interacts with PPP2R1A (IntAct) [PMID 14743216]; PPP2R1B (IntAct) [PMID 14743216]; PPP2R5A (IntAct) [PMID 16407301]; PPP2R5D (IntAct) [PMID 16407301]; PRKACA (IntAct/BioGRID/HPRD) [PMID 12392720, 25241761]; PRKDC (IntAct) [PMID 14743216]; PRKN (BioGRID) [PMID 35256949]; PYGM (IntAct) [PMID 14743216]; RAI14 (IntAct) [PMID 14743216]; RCAN1 (HPRD) [PMID 16126726]; RIPK1 (BioGRID/HPRD) [PMID 11429546, 14585994]; RNF126 (IntAct) [PMID 14743216]; RPAP3 (IntAct) [PMID 14743216]; RPL23 (IntAct) [PMID 14743216]; RPS16 (IntAct) [PMID 14743216]; RPS27 (IntAct) [PMID 14743216]; RPS27A (IntAct/BioGRID) [PMID 14743216, 36736316]; RPS27L (IntAct) [PMID 14743216]; RUVBL1 (IntAct) [PMID 14743216]; RUVBL2 (IntAct) [PMID 14743216]; S100A7 (IntAct) [PMID 14743216]; S100A8 (IntAct) [PMID 14743216]; SCIN (IntAct) [PMID 14743216]; SCO2 (IntAct) [PMID 14743216]; SCRIB (IntAct) [PMID 14743216, 23853584].
MAP3K3 interacts with SEC16A (IntAct) [PMID 14743216]; SLC25A5 (IntAct) [PMID 14743216]; SLC25A6 (IntAct) [PMID 14743216]; SMARCC2 (IntAct) [PMID 14743216]; SMURF1 (BioGRID) [PMID 19318350]; SPAG9 (BioGRID) [PMID 12391307]; SPTAN1 (IntAct) [PMID 14743216]; SPTBN1 (IntAct) [PMID 14743216]; SQSTM1 (BioGRID) [PMID 19843958, 19903815]; ST13 (IntAct) [PMID 14743216]; ST13P4 (IntAct) [PMID 14743216]; STRN3 (BioGRID) [PMID 33571521]; STUB1 (IntAct) [PMID 14743216]; SUFU (BioGRID) [PMID 29662197]; SUGT1 (IntAct) [PMID 14743216]; TCP1 (IntAct/BioGRID) [PMID 14743216, 32707033]; TFG (IntAct) [PMID 14743216]; TIMM50 (IntAct) [PMID 14743216]; TMOD3 (IntAct) [PMID 14743216]; TOM1L1 (IntAct/BioGRID) [PMID 21900206]; TRAF6 (IntAct/BioGRID/HPRD) [PMID 14661019, 19843958, 19903815, 25241761]; TRAF7 (BIND/IntAct/BioGRID/HPRD) [PMID 14743216, 15001576, 32707033, 36736316]; TUBA1A (IntAct) [PMID 14743216]; TUBA3C (IntAct) [PMID 14743216]; TUBA3D (IntAct) [PMID 14743216].
MAP3K3 interacts with TUBB (IntAct) [PMID 14743216]; TUBB2B (IntAct) [PMID 14743216]; TUBB3 (IntAct) [PMID 14743216]; TUBB4A (IntAct) [PMID 14743216]; TUBB6 (IntAct) [PMID 14743216]; UACA (IntAct) [PMID 14743216]; UBA52 (IntAct/BioGRID) [PMID 14743216, 36736316]; UBB (IntAct/BioGRID) [PMID 14743216, 36736316]; UBC (BioGRID) [PMID 36736316]; UBL4A (IntAct) [PMID 14743216]; URI1 (IntAct) [PMID 14743216]; UXT (IntAct) [PMID 14743216]; VBP1 (IntAct) [PMID 14743216]; VCP (IntAct) [PMID 14743216]; VIM (IntAct) [PMID 14743216]; VIRMA (BioGRID) [PMID 29507755]; VWF (IntAct/BioGRID) [PMID 20936779]; WNK1 (HPRD) [PMID 14681216]; WWTR1 (BioGRID) [PMID 33571521]; XIAP (BioGRID) [PMID 24975362]; XPO1 (BioGRID) [PMID 26673895]; XPOT (IntAct) [PMID 14743216]; YAP1 (BioGRID) [PMID 33571521]; YWHAB (IntAct/DIP/BioGRID/HPRD) [PMID 14743216, 18308725, 28514442, 33961781, 36736316, 36931259]; YWHAE (IntAct/DIP/BioGRID/HPRD) [PMID 9452471, 12392720, 14743216, 16407301, 35271311, 36736316 and 1 more].
MAP3K3 interacts with YWHAG (IntAct/DIP/BioGRID/HPRD) [PMID 14743216, 28514442, 32707033, 33961781, 36736316, 36931259]; YWHAH (IntAct/DIP/BioGRID/HPRD) [PMID 14743216, 28514442, 32707033, 33961781, 36736316, 36931259]; YWHAQ (IntAct/DIP/BioGRID/HPRD) [PMID 14743216, 28514442, 33961781, 36736316, 36931259]; YWHAZ (IntAct/BioGRID/HPRD) [PMID 14743216, 28514442, 33961781, 35271311, 36736316, 36931259]; ZBTB16 (IntAct/BioGRID/HPRD) [PMID 16169070].
MAP3K3 is in a complex with CCM2 (CORUM) [PMID 16037064]; CDC37 (CORUM) [PMID 14743216]; HSP90AA1 (CORUM) [PMID 14743216]; HSP90AB1 (CORUM) [PMID 14743216]; HSPA4 (CORUM) [PMID 14743216]; KRIT1 (CORUM) [PMID 16037064]; MAP2K4 (CORUM) [PMID 25043814]; MAP2K5 (CORUM) [PMID 14743216]; MARK2 (CORUM) [PMID 14743216]; NBR1 (CORUM) [PMID 25043814]; PDRG1 (CORUM) [PMID 14743216]; PFDN2 (CORUM) [PMID 14743216]; TRAF7 (CORUM) [PMID 14743216]; YWHAB (CORUM) [PMID 14743216]; YWHAE (CORUM) [PMID 14743216]; YWHAG (CORUM) [PMID 14743216]; YWHAH (CORUM) [PMID 14743216]; YWHAQ (CORUM) [PMID 14743216]; YWHAZ (CORUM) [PMID 14743216].